# SYNJ2BP

Organism: Homo sapiens
Source: miEAA, NPInter precursor

microRNAs (2):
- hsa-mir-99a
- hsa-mir-320a
